hsa-miR-106a-5p (part 1 of 3)
Homo sapiens, DIANA-TarBase v9

Targets supported by CLASH (1):
ARL9

Targets supported by CLASH, HITS-CLIP, PAR-CLIP (1):
SEPTIN2

Targets supported by Chimeric fragments, HITS-CLIP (2):
- HES1 (hes family bHLH transcription factor 1)
- MCUB (mitochondrial calcium uniporter dominant negative subunit beta)

Targets supported by Chimeric fragments, HITS-CLIP, PAR-CLIP (12):
- CERS2 (ceramide synthase 2)
- HAUS8 (HAUS augmin like complex subunit 8)
- IP6K1 (inositol hexakisphosphate kinase 1)
- KMT2C (lysine methyltransferase 2C)
- MAP3K8 (mitogen-activated protein kinase kinase kinase 8)
- MIDN (midnolin)
- MORF4L2 (mortality factor 4 like 2)
- NCKAP1 (NCK associated protein 1)
- PDE3B (phosphodiesterase 3B)
- SOCS5 (suppressor of cytokine signaling 5)
- ZBTB41 (zinc finger and BTB domain containing 41)
- ZBTB8A (zinc finger and BTB domain containing 8A)

Targets supported by Chimeric fragments, PAR-CLIP (3):
BLOC1S6, RNASEH2B, RPL37A

Targets supported by HITS-CLIP (4383):
A2M, A4GALT, AACS, AADAT, AAGAB, AASS, AATF, ABAT, ABCA10, ABCA2, ABCA3, ABCA6, ABCA8, ABCB1, ABCB7, ABCB9, ABCC1, ABCC10, ABCC2, ABCC3, ABCC4, ABCC5, ABCC9, ABCD3, ABHD12,
ABHD14A, ABHD14A-ACY1, ABHD14B, ABHD15, ABHD17B, ABHD3, ABHD4, ABHD8, ABI2, ABLIM3, ABTB1, ABTB2, AC025283.2, ACAA2, ACACA, ACAD10, ACADSB, ACAN, ACAP2, ACE, ACER2, ACIN1, ACKR3, ACLY, ACO2,
ACOT11, ACOT2, ACOX1, ACP3, ACSL5, ACSL6, ACSS1, ACTR1A, ACTR3B, ACVR1, ACVR1C, ADAM11, ADAM12, ADAM23, ADAM28, ADAMTS1, ADAMTS12, ADAMTS15, ADAMTS4, ADAMTS5, ADAMTS6, ADAMTS9, ADAMTSL1, ADAP1, ADAT1,
ADCY2, ADCYAP1, ADCYAP1R1, ADD2, ADD3, ADGRA2, ADGRA3, ADGRB2, ADGRB3, ADGRD1, ADGRF1, ADGRF5, ADGRG1, ADGRL3, ADGRL4, ADGRV1, ADH5, ADI1, ADIPOR2, ADK, ADM, ADPRM, ADRB2, ADRM1, ADSS2,
AEBP1, AFAP1, AFDN, AFF2, AGAP1, AGAP2, AGAP3, AGAP5, AGGF1, AGL, AGPAT1, AGPAT2, AGPAT5, AGRN, AGTPBP1, AHCYL1, AHCYL2, AHDC1, AHNAK2, AHRR, AIFM1, AIG1, AIMP2, AIRIM, AJAP1,
AK3, AK6, AKAP12, AKAP13, AKAP6, AKAP7, AKAP8L, AKIRIN1, AKTIP, ALAD, ALAS1, ALCAM, ALDH16A1, ALDH18A1, ALDH1L2, ALDH5A1, ALDH7A1, ALG9, ALKBH1, ALOX5AP, ALPK3, ALS2, ALX4, AMBP, AMER1,
AMER2, AMER3, AMFR, AMIGO1, AMMECR1L, AMN1, AMOT, AMOTL1, AMOTL2, AMPH, ANAPC13, ANAPC16, ANAPC4, ANAPC7, ANGPT2, ANGPTL1, ANGPTL2, ANGPTL4, ANK2, ANK3, ANKDD1A, ANKHD1, ANKLE2, ANKMY1, ANKMY2,
ANKRD1, ANKRD13A, ANKRD26, ANKRD28, ANKRD34A, ANKRD36C, ANKRD42, ANKRD6, ANKRD63, ANKS1A, ANKS1B, ANKZF1, ANLN, ANO10, ANO3, ANO4, ANTXR1, ANXA11, ANXA5, ANXA6, AP1AR, AP1G2, AP1S2, AP2A1, AP2A2,
AP2M1, AP3M2, AP3S2, AP4E1, AP5B1, AP5M1, AP5S1, APBA1, APBB2, APBB3, APC, APC2, APCDD1, APEH, APEX1, APH1B, APLNR, APMAP, APOC2, APOC4-APOC2, APOE, APOL1, APOL2, APOLD1, APPL2,
AQP1, AQP4, ARAP2, ARAP3, ARF4, ARFGEF3, ARFIP1, ARFIP2, ARGLU1, ARHGAP10, ARHGAP11A, ARHGAP11A-SCG5, ARHGAP11B, ARHGAP17, ARHGAP19-SLIT1, ARHGAP20, ARHGAP21, ARHGAP23, ARHGAP26, ARHGAP29, ARHGAP31, ARHGAP32, ARHGAP39, ARHGAP44, ARHGEF10,
ARHGEF11, ARHGEF17, ARHGEF25, ARHGEF39, ARHGEF6, ARHGEF9, ARID1A, ARID3A, ARID3B, ARID4A, ARK2C, ARK2N, ARL13B, ARL14EP, ARL2-SNX15, ARL2BP, ARL6IP4, ARL6IP6, ARLN, ARMC10, ARMCX1, ARMCX2, ARMCX3, ARMCX5, ARMCX5-GPRASP2,
ARMCX6, ARNT2, ARPC1A, ARPC4, ARPIN, ARPP21, ARRB1, ARRDC4, ARSB, ARSD, ARSK, ART3, ARV1, ARX, ASAH1, ASB13, ASB18, ASB3, ASB6, ASCC1, ASCL1, ASH2L, ASIC1, ASL, ASPNAT,
ASRGL1, ASTE1, ASTN1, ASTN2, ASXL1, ASXL3, ATAD2B, ATCAY, ATF1, ATF6, ATG10, ATG12, ATG13, ATG7, ATL1, ATOSB, ATP10A, ATP13A1, ATP13A2, ATP13A4, ATP1A1, ATP1A2, ATP2A3, ATP2B2, ATP2B3,
ATP2C1, ATP5F1D, ATP5MC3, ATP5MG, ATP5MGL, ATP6AP1, ATP6V0A1, ATP6V1B2, ATP6V1C1, ATP6V1D, ATP6V1E1, ATP6V1G2-DDX39B, ATP6V1H, ATP7A, ATP8A2, ATP8B1, ATP9B, ATPAF1, ATPSCKMT, ATRN, ATRNL1, ATXN10, ATXN2, ATXN2L, ATXN7,
AVPR1A, AXIN1, AXIN2, AXL, B3GALNT1, B3GALT1, B3GALT2, B3GAT1, B3GAT3, B3GLCT, B3GNT2, B4GALT2, B4GALT4, BAALC, BACE1, BACE2, BACH2, BAHCC1, BAHD1, BAIAP2, BAP1, BAZ1B, BAZ2B, BBIP1, BBS1,
BBS2, BBS5, BBS7, BCAN, BCAS1, BCAS2, BCAT1, BCAT2, BCDIN3D, BCKDHB, BCL2L1, BCL2L2-PABPN1, BCL7A, BCL7B, BCL9, BCL9L, BDP1, BEND3, BEND5, BEND6, BEX5, BGN, BHLHE22, BHLHE40, BHLHE41,
BICC1, BIN1, BIRC2, BIVM, BKGD, BLACAT1, BLM, BLMH, BLOC1S5, BLOC1S5-TXNDC5, BLTP1, BLTP3A, BLVRA, BLZF1, BMERB1, BMP6, BMP7, BMPER, BMS1, BORCS5, BPGM, BPHL, BRAF, BRAP, BRCA2,
BRCC3, BRD1, BRD3OS, BRINP1, BRINP2, BRINP3, BRIP1, BRSK2, BSG, BSN, BTBD8, BTG1, BTK, BUB1, BZW2, C11orf24, C11orf68, C11orf87, C11orf96, C12orf43, C14orf119, C14orf132, C1orf216, C1QB, C1S,
C2CD4A, C2orf68, C3, C3AR1, C3orf70, C3orf80, C4A, C4B, C4orf33, C5orf34, C6orf132, C6orf89, C8orf44-SGK3, C8orf82, C9orf72, CA10, CA11, CA12, CA2, CA8, CAB39L, CABIN1, CABLES2, CABYR, CACNA1A,
CACNA1B, CACNA2D1, CACNA2D2, CACNA2D3, CACNB1, CACNB4, CACNG3, CACNG8, CACYBP, CADM2, CADM3, CADPS, CADPS2, CALB2, CALHM2, CALM3, CALN1, CAMK1D, CAMK2B, CAMK2D, CAMK2N1, CAMKK1, CAMSAP1, CAMSAP3, CAP1,
CAP2, CAPN3, CAPN7, CAPN9, CAPNS1, CAPS2, CAPZA1, CARF, CARMIL1, CARNMT1, CARNS1, CARS1, CARTPT, CASK, CASKIN1, CASKIN2, CASTOR2, CAT, CAVIN1, CBLB, CBLL1, CBLN2, CBLN4, CBR1, CC2D1B,
CC2D2A, CCAR1, CCDC110, CCDC117, CCDC138, CCDC142, CCDC148, CCDC174, CCDC177, CCDC186, CCDC28A, CCDC3, CCDC61, CCDC71, CCDC80, CCDC85C, CCDC90B, CCDC91, CCDC92, CCN2, CCNA1, CCNDBP1, CCNF, CCNG1, CCNH,
CCNI2, CCNJ, CCNO, CCNYL1, CCS, CCSER1, CCT4, CCT8, CD109, CD14, CD151, CD2, CD200, CD24, CD2BP2, CD44, CD47, CD55, CD68, CD82, CD83, CD9, CD99L2, CDADC1, CDAN1,
CDC14A, CDC16, CDC25B, CDC27, CDC42BPA, CDC42BPB, CDC42SE2, CDC6, CDC7, CDCA7L, CDCP1, CDH10, CDH11, CDH12, CDH13, CDH19, CDH23, CDH3, CDH4, CDH6, CDH7, CDH8, CDIP1, CDIPT, CDK14,
CDK16, CDK19, CDK5R1, CDK5RAP2, CDK5RAP3, CDKAL1, CDKN1C, CDO1, CDON, CDS1, CEBPD, CELA3A, CELF4, CELF5, CEMIP, CEND1, CENPC, CENPE, CENPK, CENPT, CENPU, CEP126, CEP128, CEP15, CEP152,
CEP170, CEP170B, CEP250, CEP290, CEP44, CEP57L1, CEP76, CEP78, CEP83, CEP85, CEP85L, CEPT1, CERK, CERS5, CES4A, CFAP20, CFAP206, CFAP36, CFAP44, CFAP46, CFAP92, CH25H, CHCHD1, CHCHD5, CHD7,
CHD8, CHEK2, CHERP, CHIC2, CHID1, CHL1, CHMP2B, CHMP4B, CHMP7, CHORDC1, CHP1, CHRM3, CHST10, CHST11, CHST14, CHST2, CHSY1, CHUK, CHURC1-FNTB, CIAO1, CIAO2A, CIBAR1, CILK1, CISD1, CITED4,
CIZ1, CLASP1, CLASP2, CLCF1, CLCN3, CLCN4, CLCN6, CLHC1, CLIC5, CLIP2, CLK1, CLK2, CLK3, CLMN, CLMP, CLN8, CLPB, CLPX, CLSTN2, CLSTN3, CLTB, CLVS2, CMAS, CMBL, CMIP,
CMPK2, CMSS1, CMTM4, CMTM7, CNDP1, CNDP2, CNFN, CNKSR1, CNKSR2, CNN1, CNN3, CNNM1, CNNM2, CNNM3, CNOT10, CNOT2, CNOT6L, CNPY2, CNR1, CNTFR, CNTN1, CNTN3, CNTNAP1, CNTNAP4, COA4,
COBLL1, COG6, COG7, COL11A1, COL12A1, COL13A1, COL14A1, COL1A1, COL20A1, COL25A1, COL4A1, COL4A3, COL5A1, COL5A2, COL6A2, COL8A1, COMMD3-BMI1, COMMD7, COMMD9, COPB1, COPB2, COPS6, COPS8, COQ10B, COQ5,
COQ7, COQ9, CORO1B, CORO2B, COTL1, COX11, COX19, COX20, COX6B1, COX6C, CP, CPA1, CPA2, CPAP, CPB1, CPEB1, CPEB2, CPLANE1, CPLX2, CPNE1, CPNE2, CPNE4, CPNE6, CPSF2, CPSF3,
CPT1C, CPVL, CRACDL, CRBN, CREBBP, CRELD1, CREM, CRIP2, CRISPLD2, CRLF3, CRLS1, CRNKL1, CRPPA, CRTC1, CRY1, CS, CSF1R, CSK, CSMD1, CSMD3, CSPG4, CSPP1, CSRNP2, CSRP1, CST3,
CSTF3, CSTPP1, CT45A1, CTAGE15, CTBP1, CTBP2, CTC1, CTDP1, CTDSPL, CTH, CTNNA3, CTNNAL1, CTNNB1, CTNNBL1, CTNND2, CTPS1, CTPS2, CTR9, CTSD, CTSF, CTSO, CTSZ, CTTN, CTXN3, CUEDC1,
CUL3, CUL4B, CUL5, CUZD1, CWC15, CWC25, CWF19L1, CWF19L2, CXADR, CXCR4, CXXC4, CYB561, CYB5R1, CYB5R4, CYFIP1, CYFIP2, CYP20A1, CYP26B1, CYP2C8, CYP4V2, CYP4X1, CYP51A1, CYP7B1, CYTL1, DAAM1,
DAAM2, DAGLB, DAP, DAP3, DAPK1, DAZAP1, DBN1, DBT, DBX2, DCAF17, DCAF7, DCAKD, DCC, DCHS1, DCHS2, DCLK1, DCN, DCP1B, DCPS, DCTN1, DCTN2, DCTN3, DCTN4, DCTN6, DCUN1D1,
DCX, DDHD2, DDI2, DDIT3, DDO, DDR2, DDX1, DDX10, DDX18, DDX19A, DDX20, DDX3Y, DDX42, DDX50, DDX52, DDX60, DDX60L, DEAF1, DECR1, DECR2, DELE1, DENND10, DENND1A, DENND2A, DENND2B,
DENND2C, DENND5A, DENND6A, DENND6B, DEPDC1B, DEPDC5, DEPTOR, DERA, DERPC, DESI1, DET1, DEXI, DGCR2, DGCR8, DGKB, DGKD, DGKG, DGKI, DGLUCY, DHPS, DHRS3, DHRS7B, DHRSX, DHTKD1, DHX16,
DHX29, DHX30, DHX33, DHX35, DHX37, DHX8, DIABLO, DIAPH3, DIP2A, DIPK1A, DIRAS1, DIRAS2, DIRAS3, DIS3L, DISP1, DISP2, DIXDC1, DKK3, DLAT, DLC1, DLG2, DLG3, DLGAP1, DLGAP2, DLGAP4,
DLX1, DLX5, DMD, DMWD, DMXL2, DNAAF5, DNAAF9, DNAH11, DNAH6, DNAI4, DNAJA1, DNAJA4, DNAJB1, DNAJB11, DNAJB5, DNAJC1, DNAJC10, DNAJC11, DNAJC14, DNAJC15, DNAJC18, DNAJC2, DNAJC21, DNAJC24, DNAJC3,
DNAJC6, DNAJC8, DNAL1, DNER, DNHD1, DNPH1, DNTTIP1, DNTTIP2, DOC2B, DOCK1, DOCK11, DOCK2, DOCK3, DOCK4, DOCK5, DOCK7, DOCK8, DOCK9, DOK4, DOK5, DOK6, DOLPP1, DOP1A, DOP1B, DPAGT1,
DPH1, DPM2, DPP10, DPP3, DPP6, DPYD, DPYSL3, DRAM2, DRG2, DSC3, DSN1, DSTN, DTD1, DTD2, DTNA, DTNB, DTNBP1, DTWD1, DTX1, DTX3L, DTX4, DUS4L, DUS4L-BCAP29, DUSP14, DUSP19,
DUSP6, DVL1, DVL2, DVL3, DYM, DYNC1I1, DYNC1I2, DYNC1LI1, DYNC2H1, DYNC2I1, DYNLRB1, DYRK1B, DYRK4, DZIP1, DZIP3, E2F6, E2F8, EARS2, EBF1, EBF3, ECI2, ECPAS, EDIL3, EDN1, EDNRA,
EDNRB, EDRF1, EED, EEF1AKMT2, EEF1AKMT4, EEF2K, EFCAB11, EFEMP1, EFHC1, EFHD2, EFNA5, EFNB1, EFNB2, EFR3B, EFS, EFTUD2, EGLN2, EHMT1, EIF1AX, EIF1B, EIF2A, EIF2AK1, EIF2AK3, EIF2S2, EIF2S3,
EIF2S3B, EIF3D, EIF3H, EIF3J, EIF3M, EIF4A2, EIF4E, EIF5AL1, ELAC2, ELAPOR1, ELAPOR2, ELAVL3, ELFN2, ELMO1, ELMOD1, ELOVL4, ELOVL7, ELP2, EMC1, EMC4, EMC8, EMILIN2, EML2, EML5, EML6,
ENC1, ENO1, ENOPH1, ENOX2, ENPP1, ENPP2, ENSG00000124593, ENSG00000125695, ENSG00000173366, ENSG00000173867, ENSG00000203546, ENSG00000213204, ENSG00000241489, ENSG00000248751, ENSG00000249141, ENSG00000249773, ENSG00000250644, ENSG00000251569, ENSG00000254553, ENSG00000254692, ENSG00000255330, ENSG00000255508, ENSG00000255639, ENSG00000255835, ENSG00000256349,
ENSG00000256500, ENSG00000256646, ENSG00000256861, ENSG00000257390, ENSG00000257411, ENSG00000258064, ENSG00000258461, ENSG00000258465, ENSG00000258529, ENSG00000258539, ENSG00000258653, ENSG00000258864, ENSG00000259171, ENSG00000259522, ENSG00000259529, ENSG00000260537, ENSG00000260729, ENSG00000260836, ENSG00000261611, ENSG00000261915, ENSG00000262526, ENSG00000262660, ENSG00000263809, ENSG00000264058, ENSG00000264187,
ENSG00000264813, ENSG00000265118, ENSG00000266086, ENSG00000267022, ENSG00000267228, ENSG00000267561, ENSG00000267618, ENSG00000267748, ENSG00000268173, ENSG00000268361, ENSG00000268643, ENSG00000269242, ENSG00000269590, ENSG00000271741, ENSG00000272305, ENSG00000272410, ENSG00000272617, ENSG00000272647, ENSG00000272772, ENSG00000272916, ENSG00000272921, ENSG00000273217, ENSG00000276087, ENSG00000277971, ENSG00000281883,
ENSG00000282034, ENSG00000282988, ENSG00000283149, ENSG00000283189, ENSG00000283228, ENSG00000283761, ENSG00000284057, ENSG00000284292, ENSG00000284461, ENSG00000284946, ENSG00000284952, ENSG00000284989, ENSG00000285130, ENSG00000285238, ENSG00000285253, ENSG00000285330, ENSG00000285382, ENSG00000285542, ENSG00000285625, ENSG00000285635, ENSG00000285708, ENSG00000285733, ENSG00000285779, ENSG00000285791, ENSG00000285827,
ENSG00000285839, ENSG00000285897, ENSG00000285901, ENSG00000285932, ENSG00000285943, ENSG00000285953, ENSG00000285982, ENSG00000286001, ENSG00000286132, ENSG00000286185, ENSG00000286235, ENSG00000286239, ENSG00000287694, ENSG00000287856, ENSG00000288000, ENSG00000288550, ENSG00000288564, ENSG00000288591, ENSG00000288637, ENSG00000288640, ENSG00000288684, ENSG00000288698, ENSG00000288725, ENSG00000289027, ENSG00000289503,
ENSG00000289653, ENSG00000289685, ENSG00000289694, ENSG00000289695, ENSG00000289697, ENSG00000289720, ENSG00000290230, ENSG00000290315, ENSG00000290318, ENSG00000291315, ENY2, EOMES, EPAS1, EPB41L1, EPB41L3, EPB41L4B, EPB41L5, EPC1, EPHA5, EPHA6, EPHB2, EPHX1, EPHX2, EPN1, EPS15,
ERBB2, ERBB4, ERCC3, ERCC5, ERCC6, ERCC6L, ERCC8, EREG, ERF, ERI2, ERI3, ERICH3, ERLIN1, ERMARD, ERMN, ERO1B, ERP44, ERV3-1, ESCO1, ESCO2, ESF1, ESPL1, ESRRA, ESRRG, ESYT2,
ETFA, ETS1, ETV3, EVA1C, EVC, EVI2A, EVI2B, EVI5, EXD2, EXO1, EXOC1, EXOC2, EXOC4, EXOC6, EXOC6B, EXOSC10, EXOSC3, EXOSC5, EXOSC8, EXOSC9, EXTL2, EXTL3, F11R, F13A1, F2RL1,
FADS2, FAIM2, FAM107A, FAM107B, FAM114A1, FAM120C, FAM131B, FAM135B, FAM13C, FAM149A, FAM161B, FAM162A, FAM171A2, FAM177A1, FAM20B, FAM216A, FAM219A, FAM220A, FAM221A, FAM222A, FAM228A, FAM229B, FAM241B, FAM24B-CUZD1, FAM3C,
FAM43A, FAM47E-STBD1, FAM50A, FAM53B, FAM78B, FANCA, FANCL, FANCM, FARP1, FARS2, FARSB, FASN, FASTKD1, FASTKD2, FASTKD5, FAT3, FAT4, FAXC, FAXDC2, FBH1, FBL, FBLN7, FBRS, FBXL13, FBXL17,
FBXO10, FBXO16, FBXO22, FBXO25, FBXO32, FBXO33, FBXO34, FBXO36, FBXO38, FBXO46, FBXO48, FBXO5, FBXO8, FBXO9, FBXW7, FCGBP, FCHSD2, FCRLB, FDFT1, FECH, FER, FERMT2, FGD1, FGD6, FGF13,
FGF14, FGFBP3, FGFR1, FGFR2, FGFRL1, FH, FHIP1A, FHL2, FHL5, FIG4, FILIP1, FITM2, FJX1, FKBP1A, FKBP1B, FKBP3, FKBP4, FKBP5, FLAD1, FLII, FLNB, FLRT2, FLT1, FMN1, FMN2,
FMNL1, FMO2, FNBP1, FNDC5, FNIP1, FNTB, FOCAD, FOLH1, FOLR1, FOSL2, FOXA1, FOXD1, FOXF1, FOXG1, FOXL2, FOXN3, FOXO3, FOXQ1, FOXRED2, FPGT-TNNI3K, FPR1, FRA10AC1, FRAS1, FREM3, FRK,
FRMD5, FRMPD1, FRRS1, FRRS1L, FRY, FST, FSTL1, FTL, FTO, FUCA1, FUCA2, FUNDC2, FUT1, FUT4, FUT8, FUT9, FXN, FXR2, FXYD6, FYTTD1, FZD10, FZD7, FZR1, G0S2, G6PC2,
G6PC3, GAB2, GABARAP, GABARAPL1, GABBR2, GABRA1, GABRA2, GABRA3, GABRA4, GABRA5, GABRB1, GABRB2, GABRE, GABRG1, GABRG2, GABRG3, GABRQ, GAD1, GAD2, GAK, GALC, GALNT1, GALNT10, GALNT11, GALNT13,
GALNT15, GALNT16, GALNT17, GALNT2, GALNT4, GALNT9, GALR1, GAMT, GAP43, GAPDH, GAREM1, GARNL3, GARRE1, GART, GASK1B, GATA6, GATAD2A, GATB, GBA1, GBA2, GBE1, GCLM, GDAP1, GDAP2, GDF10,
GDF5, GDF7, GDI1, GDPD1, GEM, GEMIN4, GEN1, GET1, GET3, GFAP, GFM1, GFM2, GFOD1, GFOD2, GFPT1, GFPT2, GGA2, GGA3, GGCX, GGPS1, GHITM, GID8, GIGYF2, GIMAP1, GIMAP4,
GIMAP7, GJD4, GK, GLB1L, GLCCI1, GLCE, GLDN, GLI2, GLI3, GLIPR1, GLIS3, GLMN, GLOD4, GLRB, GLRX3, GLT1D1, GLT8D1, GLUD1, GLUL, GLYR1, GMCL1, GMNN, GMPR2, GNA14, GNAI1,
GNAL, GNAO1, GNAS, GNAZ, GNB1, GNB4, GNE, GNG2, GNG4, GNG5, GNL2, GNL3, GNPAT, GNPNAT1, GOLGA4, GOLIM4, GOLM1, GORASP2, GOT1, GP2, GPATCH11, GPATCH3, GPATCH8, GPBP1L1, GPC4,
GPC5, GPC6, GPD1L, GPHN, GPHRA, GPM6A, GPM6B, GPN1, GPN3, GPR107, GPR135, GPR139, GPR146, GPR155, GPR158, GPR161, GPR21, GPR22, GPR26, GPR27, GPR3, GPR37L1, GPR39, GPR75, GPR84,
GPR85, GPRASP1, GPRASP3, GPRC5A, GPRC5B, GPS2, GPSM1, GPSM2, GPT2, GPX3, GRAMD1B, GRAMD2B, GRB2, GREB1, GREB1L, GREM1, GRHL1, GRIA1, GRIA2, GRIA3, GRIA4, GRID1, GRIK4, GRIN2A, GRIN2B,
GRINA, GRK5, GRM1, GRM3, GRM5, GRM7, GRN, GSDME, GSN, GSPT2, GSTM3, GSTO2, GTF2A2, GTF2E1, GTF2E2, GTF2H4, GTF2H5, GTF2I, GTF2IRD1, GTF3A, GTF3C1, GTF3C3, GTPBP4, GUCY1A2, GUCY1B1,
GUF1, GULP1, GZF1, H1-2, H1-3, H1-4, H2AC11, H2AC13, H2AC16, H2AC17, H2AC20, H2AC21, H2AC6, H2AC8, H2BC12, H2BC3, H2BC5, H3C11, H3C13, H3C2, H3C3, H3C4, H3C7, H3C8, H4C11,
H4C12, H4C2, H4C4, H4C9, H6PD, HACD1, HACD2, HACL1, HACL2, HADH, HADHA, HADHB, HAGH, HAMP, HAS3, HAUS6, HBB, HBEGF, HCN1, HCN3, HCN4, HDAC1, HDAC10, HDAC11, HDAC4,
HDAC6, HDGFL3, HDHD2, HDLBP, HEATR3, HEATR5A, HEATR5B, HEATR6, HEBP1, HECTD3, HECW1, HECW2, HEG1, HELQ, HELZ, HEPH, HERC2, HERC3, HERC6, HERPUD1, HERPUD2, HES5, HEXA, HEXIM1, HEY1,
HEY2, HGSNAT, HHAT, HHIP, HID1, HIF3A, HIKESHI, HINFP, HK2, HLA-B, HLF, HLTF, HMCN1, HMGB1, HMGCS1, HMGN2, HMGN3, HMGXB3, HMGXB4, HNMT, HNRNPA1, HNRNPA3, HNRNPC, HNRNPD, HNRNPF,
HNRNPH2, HNRNPH3, HNRNPLL, HNRNPUL2, HNRNPUL2-BSCL2, HOMER1, HOPX, HPCA, HPCAL1, HPCAL4, HPSE, HRK, HROB, HS3ST1, HS3ST2, HS3ST4, HS6ST3, HSD17B12, HSD17B2, HSDL1, HSF2, HSPA12A, HSPA12B, HSPA1L, HSPA4,
HSPBAP1, HSPD1, HSPG2, HTATSF1, HTD2, HTR1A, HTR2A, HTR7, HTRA1, HTT, HYAL3, HYDIN, IAH1, IAPP, IARS2, ICA1, ICA1L, ICAM1, ICAM5, ICE2, ID1, ID3, ID4, IDH2, IDS,
IER5, IFFO2, IFI16, IFIH1, IFIT2, IFNAR1, IFRD1, IFRD2, IFT20, IFT25, IFT38, IFT54, IFT56, IFT80, IGDCC3, IGF1, IGFBP3, IGFBP5, IGFBP7, IGFBPL1, IGHMBP2, IGLON5, IGSF11, IGSF9B, IK,
IL13RA1, IL17RA, IL1A, IL1R1, IL1RAPL1, IL6R, ILDR2, ILF2, ILRUN, IMMT, IMP3, IMPA1, IMPACT, IMPDH1, IMPG2, INA, INCENP, INF2, INIP, INO80B-WBP1, INPP4A, INSIG2, INSM1, INSYN1, INTS14,
INTS3, INTS4, INTS8, INVS, IPCEF1, IPO13, IQCJ-SCHIP1, IQGAP3, IRAG1, IRX2, IRX3, ISCU, ISL1, ISM1, ISY1, ISY1-RAB43, ITCH, ITFG1, ITFG2, ITGA1, ITGA7, ITGA8, ITGA9, ITGAM, ITGB1BP1,
ITGB2, ITGB3, ITIH5, ITM2A, ITM2B, ITPR1, ITPR3, ITPRIPL2, ITSN1, JADE1, JAG1, JAG2, JAK2, JAKMIP2, JAKMIP3, JAM3, JOSD1, JUN, KALRN, KANK1, KANK2, KANSL1L, KANSL2, KANSL3, KARS1,
KAT14, KAT5, KAT6B, KAT7, KATNBL1, KAZN, KBTBD11, KBTBD11-OT1, KBTBD12, KBTBD2, KBTBD7, KCNA1, KCNA3, KCNA4, KCNA6, KCNAB2, KCNB2, KCNC1, KCNC2, KCNC3, KCND2, KCND3, KCNH5, KCNH7, KCNIP4,
KCNJ2, KCNJ3, KCNJ4, KCNJ5, KCNK1, KCNK10, KCNK12, KCNMA1, KCNMB4, KCNQ2, KCNQ3, KCNQ5, KCNRG, KCNS1, KCNS2, KCNT2, KCTD12, KCTD16, KCTD3, KCTD8, KCTD9, KDELR1, KDM1A, KDM1B, KDM2B,
KDM3A, KDM3B, KDM4B, KDR, KEAP1, KHDC4, KHNYN, KIAA0319, KIAA0319L, KIAA0408, KIAA0586, KIAA0753, KIAA0825, KIAA0930, KIAA1549, KIAA1549L, KIAA1586, KIAA1671, KIAA1958, KICS2, KIF13B, KIF18A, KIF1A, KIF20A, KIF20B,
KIF21A, KIF21B, KIF26B, KIF2A, KIF6, KIT, KIZ, KLC2, KLF12, KLF15, KLF2, KLF4, KLF7, KLHDC1, KLHDC2, KLHL1, KLHL11, KLHL12, KLHL13, KLHL18, KLHL25, KLHL27, KLHL29, KLHL32, KLHL4,
KLHL41, KMO, KMT5A, KNDC1, KNSTRN, KRABD2, KRIT1, KRT80, KSR2, KTI12, KTN1, KYAT1, L1CAM, L2HGDH, L3MBTL1, LACC1, LACTB, LAMA4, LAMB1, LAMB2, LAMC2, LANCL1, LANCL2, LAP3, LARP1,
LARS2, LAS1L, LCA5, LCMT2, LCORL, LDAH, LDLRAD4, LEAP2, LEPR, LETM1, LFNG, LGALS1, LGALS3, LGALS3BP, LGI1, LGI2, LGR5, LHFPL3, LHFPL4, LHPP, LHX2, LIG4, LILRB5, LIMCH1, LIMK2,
LIMS1, LIN7A, LINGO3, LIPA, LIPG, LIX1, LIX1L, LMF2, LMLN, LMO4, LMO7, LNX1, LOC122539214, LOC127903862, LOC128031832, LOC128092252, LOC128706666, LONRF2, LONRF3, LOX, LOXL3, LPAR4, LPCAT2, LPCAT3, LPIN1,
LRCH2, LRCH4, LRFN5, LRIG1, LRIG2, LRIG3, LRP10, LRP1B, LRP2, LRP4, LRPAP1, LRRC20, LRRC28, LRRC3, LRRC32, LRRC36, LRRC39, LRRC3B, LRRC4, LRRC40, LRRC42, LRRC49, LRRC4B, LRRC4C, LRRC55,
LRRC7, LRRC8B, LRRCC1, LRRK1, LRRK2, LRRN2, LRRN3, LRRTM2, LRRTM3, LRWD1, LSAMP, LSG1, LSM4, LSM7, LSR, LTBP1, LTBP3, LTBR, LUC7L, LUM, LURAP1L, LUZP1, LY6H, LY6K, LY75-CD302,
LYPLA1, LYRM9, LYSMD1, LZTFL1, MACIR, MACO1, MACROH2A1, MADD, MAEA, MAFB, MAFF, MAFK, MAG, MAGED1, MAGED2, MAGEE1, MAGEF1, MAGI1, MAGI3, MAGT1, MAL, MAML2, MAML3, MAMLD1, MAN1A1,
MAN1A2, MAN1B1, MAN2A1, MAN2B1, MANEAL, MAOB, MAP1A, MAP2, MAP2K6, MAP2K7, MAP3K11, MAP3K21, MAP3K6, MAP3K7, MAP3K7CL, MAP4, MAP4K3, MAP4K4, MAP7D2, MAP7D3, MAP9, MAPK10, MAPK14, MAPK4, MAPKAPK2,
MAPT, MARCHF1, MARCHF3, MARCHF5, MARCHF9, MARCKS, MARK2, MARK3, MAST1, MAST3, MASTL, MATCAP1, MATCAP2, MATN3, MATR3, MAVS, MB21D2, MBD4, MBIP, MBNL3, MBOAT2, MBTD1, MBTPS2, MCF2, MCF2L2,
MCHR2, MCM3AP, MCPH1, MCTP1, MCTP2, MCTS1, MCU, MCUR1, MDFIC, MDGA2, MDH1, MDN1, ME2, ME3, MEA1, MEAF6, MECR, MED12, MED15, MED16, MED18, MED20, MED23, MED26, MED29,
MED8, MEDAG, MEGF10, MEGF6, MEGF8, MEIS2, MELTF, MERTK, MESP1, METTL18, METTL26, METTL6, METTL8, MEX3A, MEX3D, MFAP1, MFAP4, MFGE8, MFHAS1, MFSD6, MGAT3, MGAT4A, MGAT4B, MGAT4C, MGP,
MIA2, MIA3, MICAL1, MICOS13, MICU1, MICU2, MID2, MIER1, MIMS1, MINAR1, MINDY1, MINDY3, MINPP1, MIPEP, MITD1, MKRN2, MKX, MLC1, MLH1, MLH3, MLLT10, MLXIPL, MMAB, MMADHC, MMP2,
MMP24, MMP28, MMP3, MMS19, MN1, MOB4, MOBP, MOGS, MON2, MORC3, MORN4, MPC1, MPC2, MPDZ, MPEG1, MPG, MPHOSPH9, MPLKIP, MPPED1, MPRIP, MPV17, MPV17L, MPZL2, MPZL3, MRAS,
MRE11, MRGBP, MRPL1, MRPL15, MRPL16, MRPL2, MRPL21, MRPL28, MRPL30, MRPL35, MRPL38, MRPL42, MRPL44, MRPL46, MRPL47, MRPS17, MRPS22, MRPS23, MRPS30, MRTFA, MRTO4, MSANTD3-TMEFF1, MSANTD7, MSH2, MSH3,
MSH6, MT-ND3, MT-ND4, MTA3, MTBP, MTCH2, MTCL1, MTFMT, MTFR1L, MTFR2, MTHFD1, MTM1, MTMR10, MTMR12, MTMR6, MTMR7, MTMR9, MTOR, MTSS1, MTSS2, MTURN, MTX2, MVD, MYBL1, MYC,
MYCBP2, MYCL, MYCN, MYCT1, MYEF2, MYH10, MYH11, MYH7, MYL12A, MYL9, MYLK, MYLK2, MYO16, MYO1B, MYO1D, MYO5B, MYO5C, MYO6, MYO7A, MYO9B, MYOF, MYOM2, MYSM1, MYT1, MZT2B,
N4BP2, N4BP2L1, NAA25, NAA35, NAA60, NAAA, NAB1, NAB2, NADSYN1, NALCN, NAMPT, NAP1L2, NAP1L5, NAPG, NARS2, NAT10, NAT14, NAV1, NAV2, NBAS, NBEA, NBPF19, NBR1, NCALD, NCAM1,
NCAM2, NCAN, NCAPH, NCAPH2, NCBP2L, NCBP3, NCKAP5, NCOA1, NCOA2, NCOA6, NCOR1, NCR3LG1, NCS1, NDFIP1, NDFIP2, NDN, NDNF, NDRG2, NDRG3, NDRG4, NDST2, NDST3, NDUFA5, NDUFA8, NDUFAB1,
NDUFAF2, NDUFAF3, NDUFAF4, NDUFAF5, NDUFB1, NDUFB11, NDUFB9, NDUFS1, NDUFV2, NECAB1, NECAP2, NECTIN2, NEDD4, NEFL, NEFM, NEGR1, NEK10, NEK11, NEK6, NELFB, NELFCD, NELFE, NELL2, NETO1, NEUROD6,
NEXMIF, NFASC, NFIL3, NFKB1, NFKBIZ, NFRKB, NFYB, NGEF, NGLY1, NHEJ1, NHERF1, NHERF2, NIBAN2, NICN1, NIM1K, NINJ2, NIPA1, NIPA2, NIPAL2, NKAIN2, NKAP, NKAPD1, NKD1, NKRF, NKTR,
NKX2-2, NKX3-2, NKX6-1, NLGN3, NLGN4X, NLGN4Y, NLRP1, NLRP3, NME5, NME6, NME9, NMNAT2, NMRK1, NMT2, NNAT, NNMT, NOAZFP, NOC3L, NOCT, NOD1, NOL10, NOL11, NOL8, NOL9, NOM1,
NOMO1, NOP56, NOP58, NOS1AP, NOS2, NOSIP, NOTCH2NLC, NOTCH3, NOVA1, NOVA2, NPTN, NR1D1, NR2E1, NR2F1, NR4A1, NR4A3, NRARP, NRBP2, NRCAM, NRDE2, NREP, NRF1, NRGN, NRN1, NRP2,
NRXN1, NRXN3, NSA2, NSF, NSG1, NSUN2, NSUN4, NSUN7, NT5DC1, NT5DC2, NT5DC3, NT5E, NT5M, NTAN1, NTM, NTN1, NTN4, NTRK3, NTSR2, NUAK1, NUCB1, NUCB2, NUDC, NUDCD3, NUDT10,
NUDT11, NUDT12, NUDT2, NUDT4B, NUDT6, NUP188, NUP214, NUP62, NUP93, NUP98, NUSAP1, NXPH1, NYAP2, OAZ2, OBSL1, ODC1, ODF2, ODF2L, OGDH, OLFM1, OLFM3, OLIG1, OLR1, OPA1, OPALIN,
OPCML, OPHN1, OPRD1, OPRK1, OR2L13, OR2L2, ORC2, ORC3, ORC4, ORC5, ORC6, OSBP, OSBPL10, OSBPL2, OSBPL5, OSBPL9, OSCP1, OSGEPL1, OSM, OSMR, OST4, OSTF1, OTUB2, OTUD3, OTUD6B,
OTUD7A, OXCT1, P2RX4, P2RX5-TAX1BP3, P2RY1, P2RY13, P2RY14, P2RY6, P3R3URF-PIK3R3, P4HA1, PAAF1, PABPC1L2B, PABPC3, PABPN1, PACC1, PACRGL, PACS2, PAF1, PAG1, PAIP1, PAIP2B, PAK1, PAK1IP1, PAK3, PAK5
